OVCH2
Homo sapiens, miEAA, miRTarBase mature

microRNAs (3):
hsa-miR-877-3p, hsa-miR-197-3p, hsa-miR-1296-5p
